metanephric proximal straight tubule development
Rattus norvegicus, Gene Ontology annotations

The process whose specific outcome is the progression of the metanephric proximal straight tubule over time, from its formation to the mature structure. The metanephric proximal straight tubule is the part of the metanephric descending limb that extends from the metanephric proximal convoluted tubule to the metanephric descending thin tubule.

Identifier: GO:0072230
Synonyms: metanephric S3 development
Parent terms: is a proximal straight tubule development; is a metanephric nephron tubule development; part of metanephric proximal tubule development
Aspect: biological process
Evidence codes: IEA electronic annotation; ISO sequence orthology

Genes annotated directly (1):
- Aqp1 (aquaporin 1): involved in, IEA; ISO
